Gene list: Low Frequency Deafness
Species: Homo sapiens
Database: Harmonizome dataset DisGeNET Gene-Disease Associations
Link: https://www.disgenet.org/browser/0/1/0/C0271514
Set type: disease
Association: gene-disease associations curated from genetic association studies
Measurement: genetic association by data aggregation from genome-wide association and other genetic association studies

Genes (13):
- COCH (cochlin)
- COL11A2 (collagen type XI alpha 2 chain)
- DEAF1 (DEAF1 transcription factor)
- DIAPH1 (diaphanous related formin 1)
- GJB2 (gap junction protein beta 2)
- MYO7A (myosin VIIA)
- POU4F3 (POU class 4 homeobox 3)
- PRKAR1A (protein kinase cAMP-dependent type I regulatory subunit alpha)
- PRKCB (protein kinase C beta)
- SLC26A4 (solute carrier family 26 member 4)
- SLC8A1 (solute carrier family 8 member A1)
- TECTA (tectorin alpha)
- WFS1 (wolframin ER transmembrane glycoprotein)
